microRNA set: potassium ion transmembrane transporter activity
Species: Homo sapiens
Database: miEAA, miRPathDB GO Molecular function mature

microRNAs (6):
- hsa-miR-133b
- hsa-miR-3201
- hsa-miR-451a
- hsa-miR-4791
- hsa-miR-8088
- hsa-miR-888-3p
